Organism: Homo sapiens
Source: Enrichr library Rare Diseases GeneRIF Gene Lists
Set type: genes associated with a disease
Resource: https://www.ncbi.nlm.nih.gov/gene/about-generif

Genes (41):
AKR1B1, NAMPT, NTRK2, CDK1, AGBL2, PRKAA1, MIR30A, ICAM1, CD274, TGFB1, HPSE, ERBB3, NRG1, SELP, MIR424, FOXO3, STK11, ALDH1A1, HIF1A, FTO, KLF4, SOD2, ESR1, MIR222, IL6,
HSPD1, MS4A1, TP53, CDC42, CSF3, PRDM14, MIR221, CRP, CEACAM1, CSF1, VCAM1, ERBB2, SELE, BRCA1, ERO1A, VEGFA

Gene list: Diabetic mastopathy
